Gene set: PC(18:2(9Z,12Z)/14:0)
Species: Homo sapiens
Database: Harmonizome dataset HMDB Metabolites of Enzymes
Link: http://www.hmdb.ca/metabolites/HMDB08130
Set type: metabolite
Association: protein-metabolite associations by manual literature curation
Measurement: association by literature curation

Genes (77):
PCYT1A, PLA2G4B, PLA2G2A, PLSCR1, ATP8B4, PLA2G1B, SGMS2, PLA2G12B, ATP8A2, PLB1, PLA2G2C, PLA2G4C, PITPNM1, PLA2G2D, ATP10D, LYPLA2, PLSCR2, PLA2G4A, SCGB1A1, PLA2G10, CLC, ATP8B1, LCAT, SGMS1, ATP11B,
PLD6, PLCD3, PITPNM2, ABCB4, PITPNM3, CEPT1, PLA2G4F, ATP8B2, PLA2G6, PCYT1B, BDH1, ARFGAP1, ATP11A, MOGAT2, PLD2, ATP8A1, PLA2G4D, PLSCR4, LPCAT3, CHKA, PCTP, PLD1, ATP11C, PITPNB, PLSCR5,
PLA2G2E, LRAT, PLSCR3, PEBP4, PITPNA, PLA2G12A, PLA2G15, PNPLA6, PEMT, ATP10B, PLA2G2F, PLD3, PLA2G3, PLA2G4E, PLTP, APOA5, ATP9A, CHPT1, LPCAT1, PLA2G5, PEBP1, PTDSS1, ATP10A, LYPLA1, PLD4,
LPCAT2, ATP8B3
